GO term: ISWI-type complex
Species: Rattus norvegicus
Database: Gene Ontology annotations
Description: Any nuclear protein complex that contains an ATPase subunit of the imitation switch (ISWI) family. ISWI ATPases are involved in assembling chromatin and in sliding and spacing nucleosomes to regulate transcription of nuclear RNA polymerases I, II, and III and also DNA replication, recombination and repair.
Identifier: GO:0031010
Parent terms: is a SWI/SNF superfamily-type complex
Child terms with annotated genes: CHRAC (2); NURF complex (9); ACF complex (2); RSF complex (2); WICH complex (2); NoRC complex (2); CERF complex (4)
Aspect: cellular component
Evidence codes: IEA electronic annotation; ISO sequence orthology

Genes annotated directly (2):
- Cecr2 (CECR2, histone acetyl-lysine reader): part of, IEA; ISO
- Smarca5 (SNF2 related chromatin remodeling ATPase 5): part of, IEA; ISO

Further genes annotated to more specific terms (14):
Rbbp4l1, Rnasek, Baz2a, Rbbp7, Bptf, Bacc1, Pole3, Smarca1, Baz1a, Rbbp4, Hmgxb4, Luzp1, Rsf1, Baz1b
